voltage-gated chloride channel activity (GO:0005247)
Mus musculus, miEAA, GO Annotations indirect mature

microRNAs (13):
- mmu-miR-153-3p
- mmu-miR-129-5p
- mmu-miR-324-3p
- mmu-miR-190a-5p
- mmu-miR-425-5p
- mmu-miR-488-3p
- mmu-miR-1a-3p
- mmu-miR-24-3p
- mmu-miR-340-5p
- mmu-miR-7b-5p
- mmu-miR-206-3p
- mmu-miR-541-5p
- mmu-miR-34b-5p
